CRISPR iModulon
Acinetobacter baumannii AB5075, iModulonDB, dataset precise139

Function: Endogenous CRISPR-Cas system
Category: Stress
Method: independent component analysis of an RNA expression compendium
Expression variance explained: 1.20%

Member genes:
- ABUW_0369: hypothetical protein [Function unknown]
- ABUW_0370: hypothetical protein [Replication, recombination and repair]
- ABUW_0401: flavohemoprotein [Energy production and conversion]
- dgt (ABUW_1001): deoxyguanosinetriphosphate triphosphohydrolase [Nucleotide transport and metabolism]
- cas (ABUW_1087): crispr-associated protein Cas1 [Replication, recombination and repair]
- ABUW_1088: crispr-associated helicase Cas3 [Replication, recombination and repair]
- csy1 (ABUW_1089): crispr-associated protein, Csy1 family [Function unknown]
- ABUW_1090: crispr-associated protein, Csy2 family protein [Function unknown]
- ABUW_1091: Csy3 family crispr-associated protein [Function unknown]
- csy4 (ABUW_1092): crispr-associated protein, Csy4 family [Function unknown]
- ABUW_1162: hypothetical protein
- ABUW_2432: hypothetical protein
- ABUW_2608: hypothetical protein
- ABUW_2999: hypothetical protein [Function unknown]
- ABUW_3265: hypothetical protein [Post-translational modification, protein turnover,and chaperones]
- ABUW_3583: putative outer membrane protein W [Cell wall/membrane/envelope biogenesis]
